lymphocyte chemotaxis
Homo sapiens, miEAA, miRPathDB GO Biological process mature

microRNAs (2):
hsa-miR-199a-5p, hsa-miR-26b-5p
